5-formyltetrahydrofolate cyclo-ligase activity
Candida tropicalis MYA-3404, Gene Ontology annotations

Catalysis of the reaction: 5-formyltetrahydrofolate + ATP = 5,10-methenyltetrahydrofolate + ADP + H+ + phosphate.

Identifier: GO:0030272
Parent terms: is a cyclo-ligase activity
Aspect: molecular function
Evidence codes: IEA electronic annotation

Genes annotated directly (1):
- CTRG_04609 (5-formyltetrahydrofolate cyclo-ligase): enables, IEA
